Organism: Schizosaccharomyces pombe
Source: PomBase single-locus phenotype annotations

Genes whose perturbation gives this phenotype (2):
- cyk3 (cytokinesis protein Cyk3): cyk3delta (deletion, cell growth assay) PMID:37158439
- fic1 (contractile ring-membrane anchor Fic1): fic1delta (deletion, cell growth assay) PMID:37158439

Phenotype: increased invasive hyphal growth
A phenotype in which fission yeast forms hyphae that invade the growth medium to a greater extent than normal. Invasively growing cells are wash-resistant when cultured in agar solid medium for several days.
Identifier: FYPO:0007774
Parent terms: is a abnormal hyphal growth
